Gene set: phosphatidylinositol phospholipase C activity
Species: Homo sapiens
Database: Harmonizome dataset GO Molecular Function Annotations 2023
Description: Catalysis of the reaction: 1-phosphatidyl-1D-myo-inositol 4,5-bisphosphate + H(2)O = 1,2-diacylglycerol + 1D-myo-inositol 1,4,5-trisphosphate + H(+). (Gene Ontology, GO_0004435)
Link: http://amigo.geneontology.org/amigo/term/GO:0004435
Set type: molecular function
Association: gene-molecular function associations from curated gene annotations
Measurement: association by literature curation

Genes (21):
- CASR (calcium sensing receptor)
- PLCE1 (phospholipase C epsilon 1)
- PLCB1 (phospholipase C beta 1)
- EDNRA (endothelin receptor type A)
- PLCZ1 (phospholipase C zeta 1)
- CHRM5 (cholinergic receptor muscarinic 5)
- PLCH1 (phospholipase C eta 1)
- CHRM1 (cholinergic receptor muscarinic 1)
- PLCD1 (phospholipase C delta 1)
- PLCB4 (phospholipase C beta 4)
- CHRM3 (cholinergic receptor muscarinic 3)
- PLCB3 (phospholipase C beta 3)
- PLCB2 (phospholipase C beta 2)
- CCR5 (C-C motif chemokine receptor 5)
- CCR1 (C-C motif chemokine receptor 1)
- PLCH2 (phospholipase C eta 2)
- PLCG1 (phospholipase C gamma 1)
- CCL5 (C-C motif chemokine ligand 5)
- BDKRB2 (bradykinin receptor B2)
- F2RL2 (coagulation factor II thrombin receptor like 2)
- PLCG2 (phospholipase C gamma 2)
